# CHEMBL407489

Organism: Homo sapiens
Source: DSigDB
Evidence: PubChem bioassay activity

Targets (2):
- THPO (thrombopoietin): Potency 12.5893 uM
- TSHR (thyroid stimulating hormone receptor): Potency 31.6228 uM
